RPS6KL1 (ribosomal protein S6 kinase like 1)
Homo sapiens, KEA3, PhosD.All library

Content: substrates predicted by PhosD

Predicted substrates (9):
PRKDC, SUFU, AKT2, STK38, MAP4K4, MYH9, STK36, SRPK1, GRK5
